Transcription factor: ZNF37A (zinc finger protein 37A)
Species: Homo sapiens
Database: ChEA3 tissue library, all tissues
Content: genes co-expressed with the factor in samples of this tissue

Co-expressed genes (300):
FBXO15, ADAM32, FRK, INTU, CFAP69, RPAP2, TIGD1, NOPCHAP1, CCDC169, SZT2, CCDC122, CLN5, TRAPPC3L, FAM228B, HTN1, ERVW-1, SRD5A1, ZNF471, FAM241A, CCDC125, MIPOL1, CYP46A1, KCNV1, B4GALNT2, KYNU,
RP11-749H20.3, ZC3H11D, NXNL2, WTIP, ASB3, MTRFR, AP002962.1, TMEM212, KIAA1328, AC008072.1, XRCC2, SPTLC3, TMEM182, AL023806.1, SPATA6L, ZNF37BP, POTEC, TEX9, FCRL5, INO80C, ATP10B, RP11-536C10.3, SHISA9, EPPIN, ACOT11,
ODF2L, CYB5R5, FGF13, ASPA, ZNF670-ZNF695, TMC2, ADAMTSL3, MYORG, LDHAL6CP, RP11-455G16.1, HELB, SULT1B1, ASB4, OLA1P3, DDHD1, ATP9B, ASTN2, BLOC1S6, DYNAP, CCDC30, TTC7B, FSIP2, TPH2, IGFL4, TOGARAM2,
WDPCP, AKR1B15, CYB5R4, PGBD2, XAF1, APOL4, ZSCAN30, GSTO2, IQCF3, FAM47E, MCF2L2, ZNF280D, PCDHA4, PDE6A, MYLK3, NEDD4, SCART1, TCAF2, REXO1L1P, POU5F2, RP11-574M7.1, KCNE4, MORC4, SFT2D2, HLA-L,
ANKRD36BP2, TMEM45A, ATXN3, GLIPR1L2, LHFPL5, FOXD4L5, RASEF, OR11A1, HTN3, RP11-124L9.2, TTC34, CYSLTR1, EFCAB6, NPFFR1, TEX35, ZDHHC15, DNAJC10, RP11-153M7.3, ROCK1P1, ZNF519, LINC02898, ALPK1, EFCAB3, MPV17L, ZNF621,
ABCA9, REL, TBC1D32, WHAMMP3, ARHGAP28, STK33, RP11-10O17.1, ZNF445, FTO, ALG11, CFAP54, HNRNPA1P54, PUS7L, RP11-504P24.3, UNC80, CMSS1, PCSK5, REV3L, CAPS2, RP11-453N18.1, EFHC1, RP5-1063M23.3, SLFN12L, ARL17A, RP11-484L7.2,
C4BPB, CCDC144BP, SHC4, ANKLE1, RP11-307A17.2, EYS, SLC22A25, NUDT9, ZNF233, RP5-1000K24.2, SLC14A2, HTRA4, GNRHR2, CCDC144A, GPR137C, CDKL5, HERC2P4, SMAD2, KLRD1, MBD5, HLA-DQA1, RPS4XP5, FAM111B, LCLAT1, GALR1,
UTS2B, TCTN1, PRDM7, SFXN2, ZNF780A, RP11-646I6.3, LINC00680, ZBTB8B, EFCAB12, FER, TCEANC2, CTD-2554C21.2, HSD17B2, ORC4, OPHN1, RSPRY1, DNM1P51, FOXL2NB, AP4S1, PRDM5, ABCC9, MDM4, DMAC2L, NFX1, PLEKHA5,
CSPG4P12, UGGT2, SLC35E3, KIAA2012, TRIM4, AGO3, ATP5F1AP10, RP11-47I22.4, MMS22L, ANKEF1, WFDC11, ZNF480, ZNF891, ZNF793, EML6, CRYBB2P1, GOLGA2P5, TFPI, CECR7, PPP5D1P, CPN2, CFLAR, EPB41L4A, SUCLG2P4, ANKRD36B,
C4orf36, RP11-64D22.1, RPS6KA5, RGSL1, LRIG2, FAM221A, GK5, CCDC90B, PPIAL4G, PATE4, AC093642.5, DPY19L2P2, SULT1C5P, ZNF26, CCDC171, RP11-568K15.1, GSG1, CYP3A5, PCDHGA8, KIR3DX1, CFAP92, KLF8, OR7D2, POLR2J3, WFDC1,
ACBD7, ZNF382, RAD51D, SHPRH, ABCA6, ZNF224, CHMP1B2P, CTD-2311M21.2, GLB1L3, TMEM106B, CSTPP1, HCAR1, RDH16, C12orf60, EFCAB5, PDE12, CA5B, TCF23, CNTNAP3B, GABPB2, N4BP2L2, TSC22D2, KCNC4, OPRD1, ATXN2,
SLC25A16, PKD1L2, RP1-76C18.1, CEP43, SLC27A5, RNASEL, TMEM192, CPLANE1, KRIT1, ANKRD20A3P, C2orf92, BMS1P17, RBM28, FBXO48, GRAMD4P3, RP11-203I2.2, ARID1B, GTF2IP7, RP11-526A4.1, BEND6, CA5A, C8orf34, AP003068.18, NAPG, LRRC57
